respiratory chain complex III
Homo sapiens, Gene Ontology annotations

A protein complex that transfers electrons from ubiquinol to cytochrome c and translocates two protons across a membrane. The complex contains a core structure of three catalytic subunits: cytochrome b, the Rieske iron sulfur protein (ISP), and cytochrome c1, which are arranged in an integral membrane-bound dimeric complex; additional subunits are present, and vary among different species.

Identifier: GO:0045275
Synonyms: complex III; cytochrome bc(1) complex; cytochrome bc1 complex; ubiquinol-cytochrome c oxidoreductase complex; ubiquinol-cytochrome-c reductase complex
Parent terms: is a cytochrome complex; is a respiratory chain complex; is a transmembrane transporter complex; is a oxidoreductase complex
Aspect: cellular component
Evidence codes: IBA biological aspect of ancestor; IC inferred by curator; IDA direct assay; IEA electronic annotation; IPI physical interaction; NAS non-traceable author statement; TAS traceable author statement

Genes annotated directly (13):
- BCS1L (BCS1 ubiquinol-cytochrome c reductase complex chaperone): part of, TAS PMID:9878253
- CYC1 (cytochrome c1): part of, IPI PMID:28844695; IEA
- MT-CYB (mitochondrially encoded cytochrome b): part of, IPI PMID:28844695; NAS PMID:6100559; IEA; IBA
- UQCR10 (ubiquinol-cytochrome c reductase, complex III subunit X): part of, IPI PMID:28844695; IEA; IBA
- UQCR11 (ubiquinol-cytochrome c reductase, complex III subunit XI): part of, IPI PMID:28844695; IEA
- UQCRB (ubiquinol-cytochrome c reductase binding protein): part of, IPI PMID:28844695; IEA; IBA
- UQCRC1 (ubiquinol-cytochrome c reductase core protein 1): part of, IPI PMID:28844695; IEA
- UQCRC2 (ubiquinol-cytochrome c reductase core protein 2): part of, IDA PMID:23168492; IPI PMID:28844695; IDA PMID:31536960; IBA; 1 more
- UQCRFS1 (ubiquinol-cytochrome c reductase, Rieske iron-sulfur polypeptide 1): part of, IDA PMID:23168492; IPI PMID:28844695; IC PMID:31883641; IBA; 1 more
- UQCRFS1P1 (ubiquinol-cytochrome c reductase, Rieske iron-sulfur polypeptide 1 pseudogene 1): part of, IBA; IEA
- UQCRH (ubiquinol-cytochrome c reductase hinge protein): part of, IPI PMID:28844695; IBA; IEA
- UQCRHL (ubiquinol-cytochrome c reductase hinge protein like): part of, IBA; IEA
- UQCRQ (ubiquinol-cytochrome c reductase complex III subunit VII): part of, IPI PMID:28844695; IEA; IBA
